Organism: Gallus gallus
Source: Gene Ontology annotations
Aspect: biological process
Evidence codes: IBA biological aspect of ancestor; IEA electronic annotation

Genes annotated directly (2):
- SMPD2 (sphingomyelin phosphodiesterase 2): involved in, IBA
- SGPL1 (sphingosine-1-phosphate lyase 1): involved in, IBA; IEA

Genes annotated directly: involved in, IEA (4):
- ASAH1 (N-acylsphingosine amidohydrolase (acid ceramidase) 1)
- ENPP2 (ectonucleotide pyrophosphatase/phosphodiesterase 2)
- GALC (galactosylceramidase)
- VPS54 (VPS54 subunit of GARP complex)

Further genes annotated to more specific terms (20):
- GLB1 (galactosidase beta 1)
- NEU4 (sialidase 4)
- LOC107049673 (glucosylceramidase-like)
- NEU3 (neuraminidase 3)
- GM2A (GM2 ganglioside activator)
- ACER2 (alkaline ceramidase 2)
- ACER1 (alkaline ceramidase 1)
- HEXB (hexosaminidase subunit beta)
- SMPD1 (sphingomyelin phosphodiesterase 1)
- GLA (galactosidase alpha)
- NEU2 (neuraminidase 2)
- SMPD4 (sphingomyelin phosphodiesterase 4)
- SMPDL3B (sphingomyelin phosphodiesterase acid like 3B)
- A0A8V0ZPL7
- LOC107050229 (glucosylceramidase-like)
- HEXA (hexosaminidase subunit alpha)
- LOC121113366 (neutral ceramidase-like)
- SMPD3 (sphingomyelin phosphodiesterase 3)
- CEL (carboxyl ester lipase)
- GBA2 (glucosylceramidase beta 2)

GO term: sphingolipid catabolic process
The chemical reactions and pathways resulting in the breakdown of sphingolipids, any of a class of lipids containing the long-chain amine diol sphingosine or a closely related base (a sphingoid).
Identifier: GO:0030149
Synonyms: sphingolipid breakdown; sphingolipid catabolism; sphingolipid degradation
Parent terms: is a sphingolipid metabolic process; is a lipid catabolic process
Child terms with annotated genes: sphingomyelin catabolic process (6); glycosphingolipid catabolic process (12); ceramide catabolic process (17)
